Organism: Danio rerio
Source: FishEnrichr library Phenotype GeneRIF Predicted zscore
Set type: genes predicted for the term from their co-expression with genes already linked to it

Genes (68):
slc17a8, atoh1a, gatd3l, macf1a, srgap2, pax6b, adgrg6, opn4.1, il6st, adgra2, kcng4b, and2, foxo4, musk, ndrg1b, otol1a, msrb3, itga8, tfap2a, cdc14aa, opn1lw1, guca1ab.1, opn1lw2, yap1, klf6a,
rhol, spns2, tbx2b, itgav, six3b, sox5, ednraa, myo6b, opn1sw2, gfi1aa, zeb1b, tfap2c, tmc1, hs3st3l, crb3a, gdf6a, six1b, spry4, gna13a, s100s, pcsk5a, mmp11a, cdh2, fgf10b, jam3b,
nme2a, hmcn2, vap, bmp2a, kremen1, rbm24a, rho, cyp17a1, pax2a, inaa, rbp3, tgfb3, hes1, elovl4b, tmc2a, myod1, creb3l2, klf2a

Set: posterior lateral line neuromast deposition
